Curated Gene Ontology annotations of one organism
Evidence codes: ISS sequence or structural similarity

mitochondrial inner membrane (cellular component, GO:0005743)
- MT-CYB (Cytochrome b): located in, ISS

Organism: Tragulus napu
